Organism: Homo sapiens
Source: Harmonizome dataset KEGG Pathways
Set type: pathway
Association: protein-pathway associations from curated pathways
Measurement: association by literature curation

Genes (48):
YWHAZ, ABL1, TUBB3, TLR5, TUBA1C, TUBA3C, TUBB1, YWHAQ, TUBA3E, TUBB8, WAS, TUBA4A, TUBB6, OCLN, ARPC5, CDC42, KRT18, ITGB1, RHOA, ARHGEF2, ROCK2, CTNNB1, NUCLEOLIN, NCK2, TUBB2B,
ACTG1, TLR4, CTTN, WASL, PRKCA, TUBA1A, LY96, ARPC5L, TUBAL3, TUBA3D, FYN, NCK1, TUBB, HCLS1, TUBA1B, ACTB, TUBA8, CDH1, ROCK1, CD14, TUBB2A, EZR, CLDN1

Gene set: pathogenic escherichia coli infection epec
